Lix1l
Mus musculus, miEAA, NPInter mature

microRNAs (4):
- mmu-miR-10a-3p
- mmu-miR-10b-3p
- mmu-miR-1958
- mmu-miR-325-3p
